Organism: Homo sapiens
Source: Harmonizome dataset COMPARTMENTS Curated Protein Localization Evidence Scores
Set type: cellular component
Association: protein-cellular component associations by integrating evidence from manual literature curation
Measurement: association by literature curation

Genes (91):
KRT5, GPER1, KRT14, KRT71, KRT18, KRT13, KRT82, KRT3, KRT84, KRT4, TCHP, KRTAP12-4, KRTAP4-2, KRTAP5-3, KRT73, KRTAP4-5, KRTAP4-4, KRTAP5-2, KRTAP4-7, KRTAP4-6, KRTAP12-1, KRTAP12-3, KRTAP5-1, KRTAP5-7, KRTAP12-2,
KRTAP5-5, KRTAP5-4, KRTAP5-6, KRTAP5-8, KRTAP10-9, KRTAP10-12, KRTAP10-11, KRTAP10-10, CASP14, KRT80, KRT81, KRT83, KRT86, KRTAP4-12, KRTAP4-11, KRTAP16-1, KRT75, KRT74, KRT77, KRT76, KRT72, KRT79, KRT78, KRT85, KRTAP2-3,
KRTAP10-7, KRTAP10-6, KRTAP10-3, KRTAP10-2, KRTAP10-1, KRT6B, KRT6C, KRT6A, KRTAP3-1, KRTAP3-3, KRTAP3-2, KRTAP2-2, KRTAP2-1, KRTAP11-1, KRTAP1-1, KRTAP1-3, KRTAP1-4, KRTAP1-5, KRTAP29-1, KRTAP24-1, KRTAP5-10, KRTAP9-1, KRTAP9-2, KRTAP9-3, KRTAP9-4,
KRTAP9-6, KRTAP9-7, KRTAP4-8, KRTAP4-1, KRTAP9-9, KRTAP9-8, KRTAP10-4, KRTAP5-11, KRT2, KRT1, KRT7, KRT8, KRT10, KRTAP10-8, KRTAP10-5, KRTAP4-3

Gene set: keratin filament
A filament composed of acidic and basic keratins (types I and II), typically expressed in epithelial cells. The keratins are the most diverse classes of IF proteins, with a large number of keratin isoforms being expressed. Each type of epithelium always expresses a characteristic combination of type I and type II keratins. (Gene Ontology, GO_0045095)
